Organism: Xenopus laevis
Source: Alliance of Genome Resources disease annotations
Evidence codes: IEA electronic annotation

Associated genes (1):
- lhfpl5.L (LHFPL tetraspan subfamily member 5 L homeolog): implicated via orthology, IEA based on LHFPL5 (Hsa)

Disease: autosomal recessive nonsyndromic deafness 67
An autosomal recessive nonsyndromic deafness that is characterized by prelingual onset with severe to profound, stable hearing loss and has material basis in mutation in the LHFPL5 gene on chromosome 6p21.
Identifier: DOID:0110518
Synonyms: autosomal recessive deafness 67; AUTOSOMAL RECESSIVE NONSYNDROMIC HEARING LOSS 67; DFNB67; LHFPL5-RELATED CONDITION
Parent terms: is a autosomal recessive nonsyndromic deafness
